# nuclear-transcribed mRNA catabolic process, nonsense-mediated decay

Organism: Candidozyma auris
Source: Gene Ontology annotations
Aspect: biological process
Evidence codes: IEA electronic annotation

The nonsense-mediated decay pathway for nuclear-transcribed mRNAs degrades mRNAs in which an amino-acid codon has changed to a nonsense codon; this prevents the translation of such mRNAs into truncated, and potentially harmful, proteins.

Genes annotated directly (3):
- B9J08_000105: acts upstream of or within, IEA
- B9J08_004055: acts upstream of or within, IEA
- CJI97_000442: acts upstream of or within, IEA

Identifier: GO:0000184
Synonyms: mRNA breakdown, nonsense-mediated decay; mRNA catabolic process, nonsense-mediated; mRNA catabolism, nonsense-mediated; mRNA degradation, nonsense-mediated decay; nonsense-mediated mRNA decay; nuclear mRNA catabolic process, nonsense-mediated decay
Parent terms: is a nuclear-transcribed mRNA catabolic process
